Relations of Homo sapiens SPDYE2B in curated interaction databases, through Pathway Commons

SPDYE2B interacts with APPBP2 (BioGRID) [PMID 32296183]; KRTAP17-1 (BioGRID) [PMID 32296183]; MAPRE1 (BioGRID) [PMID 32296183]; MAPRE3 (BioGRID) [PMID 32296183]; PCNA (IntAct) [PMID 26030842].